Long toe
Homo sapiens, Enrichr library DisGeNET

Set type: genes associated with a disease
Resource: https://www.disgenet.org

Genes (12):
B3GALT6, GATAD2B, TBX4, COL6A3, COL6A2, CPT2, COL6A1, B4GALT7, PHF8, COL12A1, XYLT2, FBN1
